Set: abnormality of the penis
Species: Homo sapiens
Database: Harmonizome dataset GWASdb SNP-Phenotype Associations
Link: http://jjwanglab.org/gwasdb/gwasdb2/gwasdb2/go_trait/HP:0000036
Set type: phenotype
Association: gene-phenotype associations by manual GWAS curation
Measurement: genetic association by data aggregation from genome-wide association and other genetic association studies

Genes (17):
- DGKK (diacylglycerol kinase kappa)
- IRF4 (interferon regulatory factor 4)
- ACOXL (acyl-CoA oxidase like)
- FSHR (follicle stimulating hormone receptor)
- SP140 (SP140 nuclear body protein)
- TTC7A (tetratricopeptide repeat domain 7A)
- IRF8 (interferon regulatory factor 8)
- PTGFRN (prostaglandin F2 receptor inhibitor)
- LRP1B (LDL receptor related protein 1B)
- FARP2 (FERM, ARH/RhoGEF and pleckstrin domain protein 2)
- PHACTR2 (phosphatase and actin regulator 2)
- AOPEP (aminopeptidase O (putative))
- RMDN2 (regulator of microtubule dynamics 2)
- GLI2 (GLI family zinc finger 2)
- CELA2A (chymotrypsin like elastase 2A)
- F13B (coagulation factor XIII B chain)
- CNNM3 (cyclin and CBS domain divalent metal cation transport mediator 3)
